# phagolysosome membrane

Organism: Sus scrofa
Source: Gene Ontology annotations
Aspect: cellular component
Evidence codes: IEA electronic annotation

The lipid bilayer surrounding a phagolysosome.

Genes annotated directly (2):
- LAMP1 (lysosomal associated membrane protein 1): located in, IEA
- MPEG1 (macrophage expressed 1): is active in, IEA

Identifier: GO:0061474
Parent terms: is a lysosomal membrane; is a phagocytic vesicle membrane; part of phagolysosome
